Disease: digestive system disorder
Species: Homo sapiens
Database: GenCC gene-disease validity submissions
Identifier: MONDO:0004335

Genes (1):
- MYO5B (myosin VB): strong (autosomal recessive, PanelApp Australia) PMID:27532546 PMID:28027573
